Organism: Homo sapiens
Source: GenCC gene-disease validity submissions

Genes (1):
- SLC25A4 (solute carrier family 25 member 4): moderate (autosomal recessive, Ambry Genetics); definitive (autosomal recessive, ClinGen) PMID:2547778 PMID:8479824; strong (autosomal recessive, Labcorp Genetics (formerly Invitae)) PMID:22187496 PMID:23401503; strong (autosomal recessive, PanelApp Australia) PMID:28823815 PMID:29654543

Disease: mitochondrial DNA depletion syndrome 12B (cardiomyopathic type), autosomal recessive
Identifier: MONDO:0014175
